GO term: motor neuron axon guidance
Species: Gallus gallus
Database: Gene Ontology annotations
Description: The process in which the migration of an axon growth cone of a motor neuron is directed to a specific target site in response to a combination of attractive and repulsive cues.
Identifier: GO:0008045
Synonyms: motoneuron axon guidance; motor axon guidance; motor axon pathfinding
Parent terms: is a axon guidance
Child terms with annotated genes: branchiomotor neuron axon guidance (1)
Aspect: biological process
Evidence codes: IBA biological aspect of ancestor; IEA electronic annotation; IMP mutant phenotype; ISS sequence or structural similarity

Genes annotated directly (6):
- SEMA3A (semaphorin 3A): involved in, IMP (occurs in dorsal ramus of spinal nerve; occurs in spinal cord) PMID:18039974; IBA
- CHN1 (chimerin 1): involved in, IBA; IEA
- NTN3 (netrin 1): involved in, IBA
- RAC1 (ras-related C3 botulinum toxin substrate 1 (rho family, small GTP binding protein Rac1)): involved in, IBA
- FOXP1 (forkhead box P1): involved in, ISS PMID:20711475
- RNF165 (ring finger protein 165): involved in, IBA

Genes annotated directly: involved in, IEA (5):
EPHA4, SLIT2, LHX1, SLIT1, PLXNA4
